# normal growth on carbendazim

Organism: Schizosaccharomyces pombe
Source: PomBase single-locus phenotype annotations

A phenotype in which vegetative cell population growth is normal (i.e. indistinguishable from wild type) in a medium containing the tubulin poison carbendazim (mecarzole; MBC).

Genes whose perturbation gives this phenotype (19):
- big1 (family protein BIG1): big1delta (deletion, cell growth assay) PMID:15797925
- cgs1 (cAMP-dependent protein kinase regulatory subunit Cgs1): cgs1delta (deletion, cell growth assay) PMID:30973898
- cnp1 (centromere-specific histone H3 CENP-A): GFP-cnp1 (fusion_or_chimera, Not assayed or wild type, cell growth assay) PMID:18077559
- cps3 (zinc finger protein Cps3): cps3delta (deletion, cell growth assay) PMID:15797925
- gbs1 (glucosidase II beta subunit Gbs1): gbs1delta (deletion, cell growth assay) PMID:15797925
- hhp2 (serine/threonine protein kinase (CK1 family) Hhp2): hhp2delta (deletion, cell growth assay) PMID:15797925
- mcp1 (protein mcp1): mcp1delta (deletion, cell growth assay) PMID:15797925
- meu17 (glucan-alpha-1,4-glucosidase): meu17delta (deletion, cell growth assay) PMID:15797925
- mug97 (protein mug97): mug97delta (deletion, cell growth assay) PMID:15797925
- osh2 (sterol transfer protein Osh2): osh2delta (deletion, cell growth assay) PMID:15797925
- pca1 (metacaspase Pca1): pca1delta (deletion, cell growth assay) PMID:15797925
- pcr1 (DNA-binding transcription factor Pcr1): pcr1delta (deletion, cell growth assay) PMID:15797925
- pcs60 (acetyl-CoA ligase): pcs60delta (deletion, cell growth assay) PMID:15797925
- plt1 (phosphate transporter): plt1delta (deletion, cell growth assay) PMID:15797925
- prp17 (Prp19 complex WD repeat protein Prp17): prp17delta (deletion, cell growth assay) PMID:15797925
- slt1 (protein slt1): slt1delta (deletion, cell growth assay) PMID:15797925
- SPOM_SPAC10F6.14C (ABC1 kinase family protein): SPAC10F6.14cdelta (deletion, cell growth assay) PMID:15797925
- SPOM_SPBC16E9.02C (CUE domain protein): SPBC16E9.02cdelta (deletion, cell growth assay) PMID:15797925
- SPOM_SPBC543.02C (TPR domain protein, DNAJC7 family): SPBC543.02cdelta (deletion, cell growth assay) PMID:15797925

Identifier: FYPO:0001686
Synonyms: normal cell population growth in presence of carbendazim; normal cell population growth on carbendazim; normal cell population growth on mecarzole; normal growth on MBC; normal growth on methyl benzimidazole-2-yl-carbamate; normal growth on methylbenzylcarbamylate
Parent terms: is a normal vegetative cell population growth
